Organism: Homo sapiens
Source: Harmonizome dataset DisGeNET Gene-Phenotype Associations
Set type: phenotype
Association: gene-phenotype associations curated from genetic association studies
Measurement: genetic association by data aggregation from genome-wide association and other genetic association studies

Genes (7):
GCG GPBAR1 MOS OPRM1 POMC PON1 TRPV1

Gene list: Dyschezia
Link: https://www.disgenet.org/browser/0/1/0/C0237326
